Organism: Homo sapiens
Source: Harmonizome dataset Roadmap Epigenomics Histone Modification Site Profiles
Set type: histone modification site profile
Association: gene-histone modification site profile associations by modification of histone near gene in cell or tissue
Measurement: histone DNA-binding by ChIP-seq

Genes (712):
A1CF, A2ML1, ACADL, ACTL6B, ACVR2B, ADAM19, ADAM22, ADAM30, ADAMTSL2, ADGRG3, ADGRG7, AGBL4, AIFM3, AIPL1, AK5, ALG1L2, AMER3, ANKRD18DP, ANKRD36BP2, ANO7, ANXA3, AOX2P, APBA2, APC2, APOC3,
ARAP2, ARHGEF28, ARL5C, ARMCX4, ART5, ASCL1, ASCL4, ASIC4, ASXL3, ATP13A5, AVPR1A, B3GAT2, B3GNT4, BAIAP2L1, BCL2L10, BCL2L14, BCLAF3, BEST2, BHLHE22, BHMT, BMP6, BPIFA1, BRINP3, BTN1A1, C2CD4C,
C3orf80, C6orf118, C6orf141, CA11, CABP4, CACNA1E, CACNA2D3, CADM2, CALHM6, CAMK1G, CARD11, CASKIN1, CBLL2, CBLN2, CCDC140, CCDC170, CCDC175, CCDC63, CCKBR, CCL24, CCM2L, CCN4, CCNI2, CCNJL, CCR4,
CCR8, CD177, CD180, CD1B, CD244, CD34, CD3D, CD3G, CD48, CDCP1, CDH10, CDH12, CDH18, CDHR5, CDKL2, CDO1, CEACAM1, CELA3A, CELA3B, CELSR1, CELSR2, CER1, CFAP107, CFTR, CH25H,
CHN1, CHN2, CHRM4, CHRNA7, CHST5, CHST6, CHST9, CIDEA, CIMIP2A, CLC, CLCN4, CLDN1, CLDN18, CLDN19, CLDN3, CLDN9, CLEC3A, CLEC4G, CLSTN3, CLVS1, CLVS2, CLXN, CMA1, CNDP1, CNTN4,
CNTNAP5, COL11A1, COL24A1, COL2A1, COX6B2, CPA2, CPLX3, CPNE2, CRISP2, CRISPLD1, CRNN, CRP, CSMD3, CSRP2, CST6, CTNNA2, CTNNA3, CTNND2, CTXN2, CYP2A13, CYP2S1, CYP3A43, CYP46A1, CYP4F22, CYP4Z1,
DACH1, DAPK2, DBX2, DCANP1, DEFB119, DEFB125, DES, DGCR5, DGKZ, DHDH, DISP2, DKK3, DLG3, DLGAP2, DLL1, DLX4, DMRT1, DNAH11, DNAJB8, DOC2B, DOCK10, DOCK8-AS1, DPPA3, DPYS, DSC3,
DSG2, DTHD1, DYDC1, DYDC2, DYNLT5, DYSF, ECEL1, ECHDC3, EDA2R, EDDM3A, EDDM3B, EIF4E1B, ELAPOR1, ELAVL2, ELF4, ELOVL2, EMB, EML2, EMX1, ENPP6, EPCAM, EPHA5, EPHA7, EPHB4, EPHX4,
EPO, EREG, EXPH5, FABP7, FAM120A2P, FAM131B, FAM162B, FAM238C, FCN3, FER1L6-AS1, FGFR4, FHIP1A, FLJ22184, FLT4, FMN2, FOXE1, FOXI2, FOXQ1, FRG2C, FRMD3, FRMD5, FSCN2, FSIP2, FSTL5, FUT6,
FUT7, FUT9, FXYD3, GAB4, GABRA2, GABRA3, GABRB3, GABRG3, GADL1, GALNT3, GALNT6, GALNTL6, GALR1, GAS2L2, GFRA3, GGTA1P, GH2, GHSR, GIPC2, GIPC3, GJA8, GLRA3, GLT1D1, GNA14, GNG7,
GNG8, GPHB5, GPR139, GPR143, GPR158, GPR63, GRIA1, GRID2, GRIN1, GRIN2D, GRIN3A, GRIN3B, GRM1, GRM6, GRM7, GUCY1A1, GYG2, GZMH, H1-7, H2AC2P, HAS1, HCRTR1, HDHD5, HECW2, HELT,
HHATL, HMGCS2, HTR1B, HTR3C, HTR5A, HUNK, HYDIN, IAPP, ICAM1, IFNG, IGF2BP1, IGFBP3, IKBKG, IL13RA1, IL17C, IL17F, IL1RAPL1, IL36B, ILDR1, INPP4B, INSRR, IQCF2, IQCF5, IRGC, ITGA8,
ITLN2, JAM2, JUP, KCNA4, KCNAB1, KCNE3, KCNE4, KCNG1, KCNH1, KCNH6, KCNH7, KCNK9, KCNMA1, KCNQ1DN, KCTD14, KEL, KHDRBS2, KIAA1217, KIAA1549, KIRREL2, KLHL31, KRT18P55, KRT19P2, KRT7, KRTAP10-7,
KRTAP13-4, KRTAP9-3, LAMP5, LCE1A, LCE1C, LFNG, LGSN, LILRB2, LIM2, LINC01618, LINC03147, LMX1A, LOC100128531, LOC100129620, LOC100129924, LOC100130673, LOC100190940, LOC100287792, LOC100288748, LOC100505622, LOC100506172, LOC100506388, LOC100533997, LOC145837, LOC149950,
LOC285000, LOC339298, LOC389332, LOC392232, LOC441025, LOC643406, LOC643623, LOC653486, LOC653712, LPAR3, LRRC25, LRRC3B, LRRC43, LRRC61, LRRC74A, LTBP1, LYN, LYPD6, M1AP, MAGEA10, MALL, MARCHF11, MARCHF9, MAST1, MAST4,
MC3R, MCAM, MDGA2, MEF2B, MERTK, MGAT4A, MIP, MIR1179, MIR1286, MIR190B, MIR192, MIR194-2, MIR3150A, MIR3150B, MIR320B1, MIR320D2, MIR363, MIR3690, MIR4291, MIR4330, MIR4752, MIR4769, MIR4780, MIR4783, MIR492,
MIR653, MIR7-3HG, MIR92A2, MIXL1, MKI67, MLPH, MMP24, MMP28, MMRN1, MOGAT1, MPEG1, MRAP2, MRGPRX1, MROH7, MROH7-TTC4, MSI2, MSMB, MUC17, MYBL2, MYO7A, NANOG, NANOS2, NCAM2, NDNF, NDST3,
NEBL, NETO1, NEUROD6, NFE2L3, NINJ2, NKAIN1, NKD2, NKG7, NKPD1, NKX6-1, NLRC3, NLRP6, NMBR, NMNAT2, NOSTRIN, NOXO1, NPBWR2, NPTX2, NPVF, NPW, NRIP2, NRN1, NRXN1, NSUN7, NT5C1A,
NTF4, NTN3, NWD1, NXPH1, ODAPH, OFD1, OGDHL, OLFM3, OLIG3, OPRM1, OR10G8, OR2T11, OR2W5, OR52B2, OR52E4, OR5E1P, OR6A2, OR6V1, OR6X1, OR8A1, OR8B12, OR8D4, OTX2, OXGR1, PABPC4L,
PAPOLB, PAQR9, PAX4, PAX6, PBOV1, PCDH15, PCDH17, PCDH20, PCDHAC1, PCDHAC2, PCDHB1, PCDHGA5, PDE3B, PDZRN4, PEBP4, PEX5L, PF4, PGPEP1L, PHF8, PIEZO2, PIP5K1B, PITX2, PIWIL1, PKP2, PLAGL1,
PLCXD3, PLIN5, PLPP2, PLPP4, PLPPR4, PLS3, PLXDC2, PON1, POU2F2, PPFIA2, PPP1R17, PRAF2, PRDM6, PRKAG3, PRKX, PRLH, PRM2, PROK1, PRR35, PRSS3, PRSS54, PRSS57, PSMA1, PTGFRN, PTPN7,
PTPRD, PTPRT, PZP2P, RAB17, RAB19, RAB3B, RAB3C, RAB6B, RAMP3, RAPGEF4, RARB, RASAL3, RASL10A, RASSF2, RASSF6, RBM20, RCAN2, RD3, REM2, RETN, RETNLB, RFX6, RGS16, RGS6, RGS7,
RIMS1, RIT2, RNASE3, RNF212, RNF39, ROCK1P1, RPL36A, RPL36A-HNRNPH2, RRM2, RSPO3, RTN1, RUBCNL, RUFY4, RUNDC3A, RYR3, S100A9, SACK1B, SAG, SAMD5, SCARNA23, SCGB1C1, SCN9A, SCNN1B, SCUBE2, SDR42E1,
SELENOV, SEPTIN4, SEPTIN6, SERPINA12, SERPINA7, SERTM1, SGCA, SGCZ, SGK1, SH3GL2, SH3GL3, SH3PXD2A, SHISA6, SHISA9, SHROOM2, SIGLEC10, SIGLEC8, SLA, SLC12A5, SLC12A8, SLC16A12, SLC16A14, SLC22A31, SLC23A2, SLC25A53,
SLC26A9, SLC27A6, SLC2A7, SLC35D3, SLC35F3, SLC38A1, SLC4A5, SLC52A1, SLC5A7, SLC7A14, SLC9A7, SLCO2A1, SLCO5A1, SLITRK3, SMIM10, SMIM45, SMOC2, SMPX, SMYD1, SNCB, SORCS1, SORL1, SOWAHB, SPATA46, SPEM2,
SPHKAP, SPIC, SPINK2, SPMIP7, SPRR2G, SPTBN2, SPTSSB, SRPX2, SSC4D, ST6GAL1, ST6GAL2, ST8SIA1, ST8SIA4, STAB2, STK33, SYN1, SYNE1, SYT10, SYT5, SYT6, TACR3, TAS2R38, TAS2R40, TBX20, TCF24,
TDRD1, TDRD9, TEAD4, TEK, TEKT2, TENT5D, TG, TGFB2, TGM2, TLL1, TLR2, TMCC2, TMEM132D, TMEM196, TMEM213, TMEM229A, TMEM252, TMEM255A, TMPRSS12, TMPRSS3, TNFSF9, TNK1, TOPAZ1, TOX3, TPD52L1,
TPD52L3, TRAF3IP3, TRIM67, TRPC6, TSLP, TSPAN15, TTC9B, TTPA, TTR, TUBA8, TVP23A, TYRP1, UBQLN3, UGT1A5, UGT1A9, UMODL1-AS1, UNC5C, VCF2, VSTM2A, VSTM5, VWA3B, VWDE, WDR86, WFDC5, WFIKKN2,
WNT2, WNT8B, XKR5, ZBTB46, ZDHHC11, ZNF204P, ZNF365, ZNF536, ZNF711, ZNF833P, ZSCAN4, ZYG11A

Gene list: H3K27me3_Mesenchymal Stem Cell Derived Adipocyte Cultured Cells
